Organism: Mus musculus
Source: Gene Ontology annotations
Aspect: biological process
Evidence codes: IMP mutant phenotype

Genes annotated directly (5):
- Ppard (peroxisome proliferator activator receptor delta): acts upstream of or within, IMP PMID:10866668
- Iqschfp (Iqcj and Schip1 fusion protein): involved in, IMP PMID:27979964
- Cldn11 (claudin 11): acts upstream of or within, IMP PMID:10612400
- Qki (quaking, KH domain containing RNA binding): acts upstream of or within, IMP PMID:14169723
- Plp1 (proteolipid protein (myelin) 1): acts upstream of or within, IMP PMID:14169723

Further genes annotated to more specific terms (152):
Jam3, Abcd2, Cldn5, Ulk4, Map2k1, Serinc5, Adgrg6, Lgi4, Sox10, Tlr2, Clu, Cd9, Pals1, Mall, Mal2, Tspan2, Galc, Ski, Adam22, Tsc1, Reg2, Gpc1, Tmem163, Mir27b, Fyn,
Plec, Pten, Ncmap, Cnp, Olig2, Pou3f1, Nab1, Pikfyve, Degs1, Mir138-1, Cntn2, Erbb3, Nkx6-2, Dicer1, Tgfb1, Abca2, Afg3l2, Nab2, Eif2b5, Gjc3, Dag1, Psap, Degs1l, Nrg1, Hes5,
Pou3f2, Pomgnt1, Marveld1, Ckap5, Ilk, Bcas1, Tenm4, Ntrk3, Xk, Gal3st1, Ercc2, Nfasc, Acer3, Myo5a, Mir138-2, Mir195a, Epb41l3, Mag, Mtmr2, Eif2b2, Map2k2, Gpm6b, Enpp1, Pllp, Mir24-2,
Mbp, Mpdz, Mir34a, Hexa, Fa2h, Ccdc39, Grb2, Egr2, Id4, Hexb, Pard3, Cntnap1, Raf1, Cntnap2, Mir23b, Adgrg1, Dhh, Myoc, Mir204, Mal, Ntrk2, Itgb4, Cmtm8, B4galt6, Ndrg1,
Pi4ka, Prx, Mir338, Arhgef10, Ntf3, Eif2b4, Kel, Abcd1, Atrn, Tppp, Sos1, Pmp22, Hycc1, Zfp24, Slc25a46, Kcnj10, Sirt2, Mir30a, Akt2, Cadm4, Selenoi, 9630013A20Rik, Slc8a3, Mir140, Col6a1,
Sh3tc2, Nf1, Mios, Hras, Mir100, Ugt8a, Cntn1, Akt1, B4galt5, Gnpat, Myrf, Mapk1, Ppp3r1, Sod1, Mir24-1, Mpz, Cxcr4, Lpar1, Fgfr3, Mir146b, Fig4, Tnfrsf21, Large1, Ncstn, Erbb2,
Amigo1, Mapk3

GO term: axon ensheathment
Any process in which the axon of a neuron is insulated, and that insulation maintained, thereby preventing dispersion of the electrical signal.
Identifier: GO:0008366
Synonyms: cellular axon ensheathment
Parent terms: is a ensheathment of neurons
Child terms with annotated genes: axon ensheathment in central nervous system (31); peripheral nervous system axon ensheathment (34); myelination (154)
